# developmental and epileptic encephalopathy 2

Organism: Xenopus tropicalis
Source: Alliance of Genome Resources disease annotations
Evidence codes: IEA electronic annotation

A developmental and epileptic encephalopathy characterized by X-linked dominant inheritance of seizure onset in the first months of life, intellectual disability, and poor motor control that has material basis in mutation in the CDKL5 gene on chromosome Xp22.

Associated genes (1):
- cdkl5 (cyclin dependent kinase like 5): implicated via orthology, IEA based on CDKL5 (Hsa); IEA based on CDKL5 (Hsa), Cdkl5 (Mmu)

Identifier: DOID:0080467
Synonyms: atypical Rett Syndrome, CDKL5-related; CDKL5-RELATED DISORDER; DEE2; early infantile epileptic encephalopathy 2; EIEE2; ISSX2
Parent terms: is a early infantile epileptic encephalopathy; is a X-linked dominant disease; is a developmental and epileptic encephalopathy; is a Rett syndrome
